Organism: Homo sapiens
Source: ChIP-Atlas target genes
Method: ChIP-seq peaks within 1 kb of the transcription start site, averaged over public experiments; at most 1,000 genes are listed

Genes ranked by mean peak score (1000):
XKR7, IQSEC3, NPAS4, TTC1, DECR1, HTR5A, MTO1, ZNF786, RRAS, RPL26, RUVBL2, GYS1, ACBD4, WWC1, L1CAM, FCGRT, BPTF, RND1, OCRL, CELSR3, PEX11B, TRIM15, ZNF771, POU6F1, RAB37,
CWC25, GLRA1, MED21, SAMD1, ZNF48, PLEKHH3, CPLX2, LOC112694756, GPR35, PTPN4, RRN3, PEBP1, NOL6, WNT8A, CLPTM1L, RNF183, RANBP3, SDC4, SLC35D1, EPOP, DAXX, RPP40, EPHA10, SPATS2L, MTRNR2L2,
HAUS4, TACC1, RGL2, ERBB2, ZNF629, ZNF862, CHGB, ARRB2, SNAP25, BARHL1, EBAG9, SMCO4, SCRT1, MTFMT, HEBP2, MAPK8IP2, INIP, PTPRH, EPC1, AMDHD1, PYCR2, ANGPTL6, RPL36, SSB, GREB1,
SST, INSM2, ADA, ATP8B3, NCKAP1L, SCN3B, UBE2R2, SHD, ABHD17A, MIEF1, HPN, ZNF555, NLE1, BCL6B, CFAP300, NTSR2, DAGLB, ADPGK, SLC12A5, ADGRG6, AGMAT, DAO, LPAR3, PRXL2C, HEYL,
HES3, MTRNR2L8, CCDC92B, NAPSA, SLC31A2, NUP214, NAT8, GRM1, KLC2, KAT8, RPP14, HTD2, R3HDM2, CHRNB2, ANK1, LEMD3, COQ10A, MMP24, NFILZ, VWC2L, THAP4, ATG4B, APOC3, OGDHL, DRC2,
ABHD3, DNAJC6, MYADM, SCGN, TANK, CERCAM, SOX18, UNC80, GALNTL5, TMEM181, GDAP1L1, CLPB, SREBF1, LHFPL5, DPP9, SCRT2, MYO1C, NPPB, TTC16, PTRH1, MAD2L1BP, CA11, FANCG, CDC34, CDIP1,
CD160, IL12RB1, NRXN2, PSME3, WFIKKN1, GCFC2, MB, SRRM3, ZNF395, CLDN23, PTPRN, KDM3A, GPX3, KCNK12, ACER3, CDHR2, TPTEP2-CSNK1E, ZNF622, VGF, ZCCHC7, SLC39A3, PDE1C, HPCA, KATNA1, TRPM6,
SRPK2, CYB5R4, ST6GALNAC6, FRMPD1, OPRM1, NIPSNAP1, CDKN1A, MYH14, TNFRSF12A, AATF, PPP1R15A, PDE4C, GRIA2, CHRM4, PIK3R3, AACS, HEMK2, MARCHF4, RFC1, PTP4A1, KLF11, ODC1, SETSIP, ARHGEF19, UBTD1,
MMS19, TIGD1, EIF4E2, FAM240A, RBM28, SLC7A6OS, PRMT7, DIABLO, CMTR2, LINC02907, BORCS6, AP3B2, CPNE9, SBK2, CBLB, ATP7B, ALG11, ACTN3, RMND5A, GPR6, ZBTB42, HTR1F, DTD2, HS3ST2, PMS2,
AIMP2, PTPRS, VPS45, CHP2, DGAT2, SNX24, RNF130, SEZ6, TPH2, SVOP, HMGA1, EVI5, ABCC6, SPMIP10, PCNA, EIF5A, IKZF3, CRH, OTOA, DRG1, STMN3, PGBD5, MEF2A, SLC5A9, MMAA,
WTAP, SOD2, SLC38A8, PET117, NDUFAB1, KAT14, H4C12, TBCCD1, SCYL2, DEPDC4, PMVK, RBBP5, RBMS1, SERPINF1, CEP295, HBQ1, MFF, SSH3, USP14, SCG3, XKR4, EPM2A, MAP3K4, NANOGNB, SEZ6L2,
ASPHD1, CSRP2, CERS6, OCM2, ZDHHC21, SCAMP5, SLC25A21, HDAC2, IL1RAP, ZFYVE27, SPACA6, TINF2, TMEM98, FBXO43, SCG2, NR1D1, CISD1, TRAPPC2, OFD1, CXXC1, ATR, BICDL1, CHGA, CPLANE1, ACYP2,
C1QTNF5, TOMM5, TIMM13, MIA2, TRIM67, STX16, MNAT1, CDC16, DMD, CSTPP1, PLEKHM3, TYK2, PRMT5, TMEM179, SLC25A10, SERPINI1, PDCD10, ZNF337, ATXN7L1, HECTD1, UEVLD, ZNF467, TMX3, CCDC102B, ANKRD36,
SLBP, KCNH6, NDUFAF5, LOXL3, ESF1, DOK1, TACO1, BRI3, GTF3C3, FAM171A2, EFCAB13, LTV1, CDK5RAP1, SLC39A5, GJA10, TMEM63B, MRPL14, ILDR1, PRKDC, MCM4, HDAC4, MTF2, NET1, UBE2Q1, SPAG4,
LRRFIP2, ZNF219, C4B_2, C4B, ZNF675, RCL1, PLEKHO2, LTB4R2, LTB4R, CIDEB, ANO6, TRADD, RABGGTA, FBXL8, CSE1L, INTS12, GSTCD, FAM227B, DTWD1, SRSF2, PTDSS1, MTERF3, MFSD11, E2F3, ABCC4,
ATIC, RBM18, PHF1, NDUFAF6, MRRF, CCNE2, SIK3, RHBDF2, PLS1, NABP1, RPL31, DSG3, MC1R, MUC4, ANKRD36C, CNTRL, C5, NRSN1, SH3YL1, RRAGB, CPNE4, ACP1, NMS, IGDCC3, LMCD1,
MRPL44, SECISBP2L, ASNSD1, ASDURF, PFDN2, NIT1, AKAIN1, PUM2, TBC1D31, ABCA3, UGGT1, LRRC59, LOC110384692, C4A, RSPH3, MISO1, BAG2, VRK2, F7, ADRM1, GRM2, KIAA1958, DCP1A, IFT38, HSDL2-AS1,
STRN3, AP4S1, THUMPD3, ZNF341, SYNDIG1L, BRMS1L, BBC3, SPATA6, KNSTRN, NOTCH3, NR4A1, RBM45, SEC14L1, WDTC1, EFHD1, DDX1, HEATR5A, ACSL6, CDCA7, ZNF286A, RAD50, FANCL, EFCAB9, SLC9B2, RIOK2,
MATR3, TSEN15, POLE4, NBPF1, FAAH, AAR2, ZNF579, IGSF3, DHDDS, TPRKB, CLDND1, TMEM242, SAR1B, GOPC, SLC25A16, SAYSD1, PTGES3, HES6, TFDP2, H4C11, PEX3, KCNH4, CCDC88A, ADAT2, SPOP,
RRAD, C17orf75, STK25, PRKD2, SNRPB2, IFI6, HELZ2, PSMD3, NSUN5, ATP5F1E, RRP1B, HSF2BP, CCDC107, IPO4, ZNF783, ZNF84, RPL13, MTHFD1, MOB4, FRMD6, ACSL3, SGTA, IRF9, CMTM3, NUF2,
TUBGCP3, HMGN3, SNRPB, JMJD1C, IL13RA1, WDR36, TOB2, PRLHR, POLR3E, WASHC4, CLVS1, ZNF217, KAT5, GDAP1, PSMF1, ALKBH2, ZNF501, H3C3, ANKEF1, AGPS, TRIM44, CENPA, MRPL3, SLC16A3, CCNC,
TEFM, RANBP2, ACAD9, PBX2, NUP54, BSN, ZNF121, MTHFD2, GPR78, AP3S2, NADK2, CCDC150, S100A8, ITFG2, HGFAC, CACYBP, ORAI1, AP1S1, HRH3, TRIP4, PPP1R3C, EBPL, PYGM, ESYT3, EAPP,
SLC38A2, PSPH, CCT6A, TMEM169, PECR, EPHX2, LDHA, COPS8, TMEM106B, MIPOL1, GTF3A, DUS2, DDX28, SCFD1, ARL6IP1, TRPM4, BAIAP2, MITD1, LARS2, NID1, LRP2BP, HHIPL1, CCDC85C, ANKRD37, IARS1,
TMEM190, SMIM26, SPRYD4, KRI1, ZNF112, NHLRC1, EIF4A3, PIGF, NME1-NME2, NME1, EEF2K, CRIPT, NFKBIZ, DNAJC11, DHRS4L2, SLC25A36, TMEM186, TBC1D19, RETSAT, PMM2, PDHB, PAQR4, NEK3, ESCO1, XYLB,
MCOLN1, RIN2, LRIF1, KANSL3, ITGB3BP, EFCAB7, USPL1, HMGB1, STARD4, PNPT1, NPRL2, CYB561D2, SLC35A3, NANP, DYNLT2, NAA20, ERMARD, OPA1, NOC3L, MLXIP, GTF2H2, PCCB, CTXN2, SPHK1, MYO6,
MAK16, TEX14, RAD51C, ICAM5, DDX56, TMEM268, NEURL2, CTSA, ZNF354B, THNSL1, RPLP1, G2E3, CPQ, LTB, CSTF1, AURKA, ANO10, ABHD5, SF3A2, PLEKHJ1, G6PC3, NME6, TCFL5, SLC24A1, INTS14,
XKR9, WASHC2C, LACTB2, H1-4, FDX1, DDIT4, CSF1, CKLF-CMTM1, CKLF, ATP5MGL, NRL, E2F6, MPZL1, FRA10AC1, PNN, BUD13, AUH, RTEL1, RNASEH1, ANKAR, TTC27, CLN5, TMA16, THUMPD2, H1-2,
MTRFR, ZNF165, USP37, NSFL1C, LATS1, H3-3B, CNOT9, OR7A17, HIC2, CETN3, RBM12, CPNE1, AP3S1, PKP4, MED23, SUSD2, DPY30, ZNFX1, TMEM121B, SNRPD1, RPL10A, NPDC1, NDUFA12, TRIM33, TOMM34,
SUGP1, SEH1L, PIP4P1, MRPL58, MAU2, GTF2H2C_2, CALM1, NOL11, MLH3, HNRNPF, PLEKHG2, DCAF10, FAM177A1, SLC25A35, RHOB, APPBP2, UTP11, SCAPER, MAT2A, ZNF473, VRK3, PPP1CB, GEMIN2, DNAH14, CHMP5,
BAG1, UBE2Q2, EMC9, ZNF292, SRP54, ROMO1, NFS1, SPTSSA, SMC3, SETD6, LAMP1, ELOF1, SF3A3, ITPRID2, GOLGA8A, TSLIG3B, SLC18B1, MYBPC2, MRPL39, LRRC57, HAUS2, H2BC17, H2AC17, RTN2, RNF39,
RCBTB2, VARS2, TM9SF1, SYNJ1, REX1BD, GPR3, FAM133B, DCAF11, VASN, ZNF770, TEX9, RNF187, ZMPSTE24, KIF27, FMNL3, SNX3, H4C3, ZYX, MED17, HYLS1, FAM131B, ZSWIM7, TTC19, ZNF391, CCNL1,
VTA1, SUPT3H, SLX4IP, NOP14, NMBR, IL18R1, GRK4, ZC3H7A, XRN2, PRRC2B, SLC25A12, NCOA7, WSB1, NOB1, DTX3, COPS6, ABCA5, ZNF451, MRPL55, ALDH7A1, VSNL1, THUMPD1, PHF3, LONP2, FIS1,
CPPED1, BCL7B, ABCC11, XRCC5, WDR74, TMEM256, NOL7, NDUFAF1, GNG4, COG7, TTC4, PRDX1, OXSM, NGLY1, MAPK8, WDR35, TIPIN, STK4, COPS7A, CCL15, TRMT61B, SLC26A1, PCSK9, MTX2, TOB1,
SKIL, HM13, TOP3B, RAB18, DSTYK, DSN1, BCAS1, AXIN2, PIGO, MEIS1, CD320, C10orf88, IFNLR1, GRIN1, CCN2, ATP6V1B2, PLLP, MESP1, GPCPD1, CREB5, RBL1, TBC1D9B, MAP2K2, EIF2B3, CITED2,
TMEM101, NDUFA10, MTRES1, ANKRD36B, TRPC4AP, PGRMC2, NRG1, M6PR, LACC1, KLRG1, ENO1, DDX19B, CCDC122, CC2D1A, BRME1, AARS1, UGDH, RPL37, NXF1, SLC1A5, CRLS1, ADAM17, GOT2, ACTR3, CNPY3,
CEP68, ZSCAN26, NOCT, ATP5MC2, SRSF6, RAB3GAP2, GGA2, RAB10, GOLGA7B, AKR1A1, MPHOSPH10, MCEE, USP4, PRODH2, LCLAT1, IPO13, GINS1, FAM163B, EDEM2, ZNF878, RMP64, LUC7L, KIZ, DNER, CDKN2C,
CCDC83, ANKRD34C, STX18, RIF1, KRR1, RINT1, NFKBIA, MESP2, HBS1L, GORASP2, GARS1, ACTR5, XPO5, TNKS2, TAMM41, POLH, PDZD2, MARCHF11, KANK1, ZCCHC3, TOMM20, FBXO34, FAN1, C18orf21, TSPAN10,
NPLOC4, NHEJ1, DPY19L4, TRMT10C, TMBIM6, TGOLN2, TSLIG3A, RPS7, PHF20, GTF2H2C, NGDN, HSPA9, CTH, CFAP20, ABCF1, ZGPAT, ARFRP1, WDFY1, OSBPL8, NDUFC2-KCTD14, NDUFC2, MRPL17, ETNK1, ARFGAP3, ANAPC11,
ALYREF, ZBTB35, TIAL1, TBX10, TATDN3, NSL1, MAT1A, DYRK3, DDX18, BPIFB2, ARL6, SEC24A, LTBP2, LINGO1, EXOSC6, ZNF343, SMARCD2, SARAF, MOGAT1, IDH3B, HSPE1-MOB4, HSPE1, HSPD1, ZNG1B, ASGR2,
VPS29, UCHL5, SNRNP200, RPL5, RO60, RAD9B, HLCS, SCAND1, PPFIA3, C19orf73, SMPD3, PDE8A, GID8, FOXJ3, DIDO1, DDX19A, STAT3, SPNS1, NUCLEOLIN, GNPDA2, TRMO, TBC1D13, NCOA3, CLK1, TRIQK

Factor: ZNF697 (zinc finger protein 697)
